Organism: Homo sapiens
Source: Probes & Drugs

Targets (7):
- ALDH1A1 (aldehyde dehydrogenase 1 family member A1): biochemical pActivity 4.55
- HTT (huntingtin): biochemical pActivity 4.65
- MAPT (microtubule associated protein tau): biochemical pActivity 4.9
- RORC (RAR related orphan receptor C): biochemical pActivity 4.7
- LMNA (lamin A/C): biochemical pActivity 5.85
- KMT2A (lysine methyltransferase 2A): biochemical pActivity 5.45
- MEN1 (menin 1): biochemical pActivity 5.45

Compound: PD230030
